Organism: Caenorhabditis elegans
Source: WormEnrichr library Phenotypes WormBase 2018
Set type: genes associated with a phenotype

Genes (12):
- let-92 (Serine/threonine-protein phosphatase 2A catalytic subunit)
- paa-1 (putative serine/threonine-protein phosphatase PP2A regulatory subunit)
- cyd-1 (G1/S-specific cyclin-D)
- div-1 (DNA polymerase alpha subunit B)
- npp-19 (Nucleoporin NUP35)
- apn-1 (Apurinic-apyrimidinic endonuclease)
- par-5 (14-3-3 domain-containing protein;14-3-3-like protein 1)
- atl-1 (Serine/threonine-protein kinase ATR;non-specific serine/threonine protein kinase)
- sys-1 (Beta-catenin homolog sys-1)
- cye-1 (G1/S-specific cyclin-E)
- chk-1 (Serine/threonine-protein kinase chk-1)
- C37A2.t1 (tRNA-Cys)

Gene set: cell cycle delayed WBPhenotype:0000318
